# SK-MEL-28

Organism: Homo sapiens
Source: Harmonizome dataset Klijn et al., Nat. Biotechnol., 2015 Cell Line Gene Expression Profiles
Set type: cell line
Association: gene-cell line associations by differential expression of gene across cell lines
Measurement: gene expression by RNA-seq

High expression (1086):
ZNF689, ARMC9, NMNAT1, TTYH2, POLE4, NUP50, MELTF-AS1, HIBCH, CAPG, ACOT7, MELTF, TRPV2, TDRD7, ANKRD44, ACP5, MBP, NT5DC3, SIRPA, PPP4R2, CRIPT, SLC25A26, SPSB1, FAM86DP, HK2, SAMM50,
GAPDHS, FRMD4B, CLDN20, ATOX1, EIF5A2, RBAK, UBA3, QPCTL, RTCB, FBXO7, VAMP3, RHOQ, SHQ1, ITGB1BP1, LINS1, TESK2, ABCD1, ATG4B, WDFY1, ZNF441, PTPRG-AS1, MIR635, MFSD12, ATP6V1E1, RNF25,
BCL2A1, LDLRAD3, CEACAM1, ANKRD28, MRPS11, TIMM50, ALKBH3, MREG, GPR137B, KLHL21, SGK1, ATXN7, BCAS3, TRAK2, GTF2H1, HADHB, ANKRD54, MLANA, KCNAB1, PSMD6, TMC3, TMEM51, PARK7, MAD2L1BP, VEPH1,
TDRD3, CCDC50, KCNAB2, SLC2A11, TNFRSF14, RAB7A, AMDHD2, RBAK-RBAKDN, CDK5R1, GSTO1, HMG20B, MICOS10-NBL1, TULP4, PARVB, DRG1, COPS8, PACSIN2, FAM167B, BFAR, HLA-F, G3BP1, POLR3G, SDHB, CD63, LOC100506469,
NBL1, AKR7A2, REP15, ATP1A1-AS1, MAD1L1, L3MBTL2, STX7, SNX8, SLC27A1, NQO2, FYCO1, MYO9B, CTSK, EXOSC10, TSPAN10, APOLD1, RNF144A, OSTM1, TRAF3IP2, CSTB, USF2, SLC27A3, CCNH, MTMR9LP, WDR81,
PLOD1, MIMS1, ARRDC4, MFGE8, BTD, RPS6KA5, ILKAP, ENTPD6, RAB27A, RALB, FARP2, EOGT, HSD17B14, MRPL17, PEPD, PMEL, SERGEF, ATP1A1, GDAP2, THOC5, GMPR, GRAMD4, SDC3, WDPCP, CLCN7,
CBR3, ICMT, SORT1, SASH1, AP5S1, DTNBP1, LOC100506544, AP1S2, MRPL44, EEIG2, CYP27A1, CD68, GGA1, HTR2B, CD81, VKORC1, ZNF697, ATP6V1B2, BAIAP2L2, MUL1, KIAA0930, PANK2, HEXB, MAPK1, POMGNT1,
NPAS2, RER1, KANK1, TMF1, GBA1LP, ETV5, HACL1, MGC16275, MINDY3, LOC100510710, PTTG1, S100A1, JAZF1, SNX9, LZIC, BCL2L13, WIPI1, SGK3, DSTYK, KPNA1, PIK3R3, TEKT4P2, ASAH1, TMEM201, TBC1D16,
HPS5, SLC24A5, CPEB2, THOC7, C8orf44-SGK3, ANKS1A, CCDC107, ARFGEF2, RNF185, ATP6AP1L, MIMS2, DDT, TIMMDC1, GBA1, SLC1A4, BORCS8, PLEKHA4, MIA-RAB4B, PIR, NUP50-DT, PARVA, PCOTH, GZF1, TANGO2, SRRD,
HEXA-AS1, AKR1A1, TBC1D20, TFIP11, TMEM17, FRMD4A, GATAD2A, POLR3H, DDTL, INPP4B, SDCBP, ARSA, GDPGP1, ZNF106, TAF10, MCAM, C19orf12, BBS5, PIR-FIGF, DPH3P1, LOC100506207, SKIC8, HPS4, GNPDA1, IFTAP,
PPFIBP1, PGAP6, COMMD9, SLC7A5P1, PEX10, MITF, COMMD4, ARHGEF39, CDIPTOSP, TOMM7, USP48, NT5DC1, RPL23AP7, SMPDL3A, SLC16A6, HS1BP3, LRRIQ3, FUCA1, ANXA5, PDE3B, PRNP, NAGK, NPAS1, SEC22B, MTOR,
ZFYVE16, YTHDF2, FER, FYN, MC1R, NR4A3, TNS1, NDUFA11, IGF2R, C21orf91, PSEN2, CAPS, GPM6B, VAT1, QDPR, PIK3CB, CPQ, TYW5, SPON2, LOC728715, PSMB7, CTHRC1, SLC6A8, ZNG1E, ELOA,
MICAL1, UEVLD, DYDC2, DOCK10, LIMD1-AS1, TBC1D7, DIS3L2, PSMD8, ZCCHC17, BHLHE41, MGAT1, MIR1178, SHC4, CARHSP1, BRI3, RTF2, ALKBH6, NHEJ1, LOC100506985, TTYH3, RSPH9, LMF2, GPNMB, COMMD1, SLC41A3,
MIR3911, SEMA4F, TBC1D22A, STK11IP, AKIP1, DTYMK, GREB1, ARNT2, PLXNC1, ASCC2, MRPL40, TNC, SLC7A8, NUP35, AMMECR1L, SH2B3, RASSF3, CTSB, RRAGD, SMPD2, MORN1, SNX4, CD109, BEST1, RAB38,
ST7, MAP1LC3B2, ITPKB, LIMD1, TFPT, RCAN3, RNF125, CDPF1, HABP4, UBAP1L, PLEKHO2, WDR91, PCMT1, DYRK3, RETREG2, TPPP, SMPD1, NHSL1, SLC66A1, PIGH, XRCC1, CBR3-AS1, MRPL37, ARHGAP31, GSN,
ST7-AS2, C1QTNF9B, SLC23A2, MIR4754, BTN2A2, IL1RAP, COQ10B, KIF7, NOL12, SLU7, INPP5F, TSN, BACE2, BAMBI, TEKTIP1, ARMH4, NAV2, RGS10, NCAPH2, PSCA, SSH1, CERK, CAPN3, MAFF, RCN3,
RAB17, MED15, GOLGA7B, METTL9, LOC100134368, C21orf91-OT1, CIMIP2B, PPP1R37, TPRG1L, HSD17B12, UQCC5, PSMC4, RGS12, GPR161, SULT1A3, LGALS3, ETV3L, TSG101, KCNJ13, PIGK, GYG1, HEXA, RAG2, TSPAN3, GYG2,
ENTPD1, LRGUK, ST7-OT3, HSPBAP1, PYCARD, VPS18, SNX30, TBC1D10A, SLC20A1, NR1H2, SAXO2, EIF3D, STXBP1, GNPTG, ST3GAL5, MFF, MAD2L2, MFN2, IL12RB2, ABCG5, ZFYVE26, ENTPD1-AS1, INTS3, HEY1, GNPTAB,
SEMA6A, RPL23AP82, SLC71A2, C11orf58, VCP, PLA2G6, SFT2D2, GM2A, UBL7, PYCARD-AS1, DENND2B, LDB3, CD320, SNX10, FGD4, ELOA-AS1, CENPS, CTSZ, SLC25A17, ZNF70, RBX1, IFT172, SNPH, HLA-F-AS1, KIF3C,
THEM4, LINC00963, PARD6G, RRM2, WDR3, CERT1, AP3S2, ANKRD39, FANCI, UBE4B, CHST11, DHX33, C2orf69, WDR12, IDH3B, DCLRE1C, CRTC3, PRR34, ARPIN-AP3S2, SNX17, EMILIN2, COPG1, ARL6IP5, TTC23, TUBB2A,
TUBB4A, PROS1, UROD, MRPL46, PLSCR1, CENPS-CORT, BCAS2, MDH1, CBX7, RNASEH2A, NAP1L4, ATG10, ATP6V0E1, HADHA, ST6GAL1, OSGEPL1, TMEM230, SOAT1, FBXO44, SNORD12C, SLC35B2, CDK2, LOC100506459, ATP1B3, PMM1,
STK10, PARN, SRFBP1, MIR4723, SWAP70, LYSET, PIK3CD, PYGB, CNIH3, FAXC, ATP6V1C1, DFFA, PSMA7, AQP6, ASB7, MCC, UXS1, DNAJB7, APC, ZBTB24, ZBTB21, DNASE2, GXYLT2, TTLL4, PTTG1IP,
PHF23, PLD1, VPS33B, SLC71A3P, SNORD118, PLEKHM2, LOC646778, APBB1, TSPAN14, DDOST, TRIB2, DOCK7, C11orf24, IGSF8, MCM5, CAP1, CITED1, LOC100128077, DIP2C, RNF13, TMEM64, OTX1, CYTH3, MACIR, SRA1,
GALE, CCDC61, SLC35F5, RIPK4, MYO5A, ENPP1, ZNF114, LCMT1, TMX4, ZC3H4, NAGPA, FMN1, LPXN, NKIRAS1, PTPRG, CATIP, LAMP2, SOX13, DHDH, GLMP, PDE4B, SPRING1, MYH10, FCER1G, UFD1,
NAGA, MIR1182, CDC16, BIN3, IL16, ITGA7, LITAF, FOXRED2, MIR4647, EMP1, UCK1, TOLLIP, LOC100507395, ZBED8, ACTR3, ERICH6, RPF1, SDF4, SPAG17, FTO-IT1, WARS2, RNF145, KLF9, ZNF575, PLEKHB2,
SKI, COMT, RGS9BP, RXYLT1, FBXO6, GLA, SH3BP5, VMA22, ALG3, AP3M2, CEMP1, BTG3, MOSPD2, ABR, SH3BP4, CABLES1, HMOX1, GUCD1, FAM89A, DDI2, ADSL, FASTKD2, UPP1, WASHC3, PMP22,
STAT1, NDE1, LOC653739, A1BG-AS1, PARL, SLC26A4, SERPINB6, IFNGR2, PLIN2, KLHL41, MIR658, TM2D3, YWHAH, TMED3, UGP2, TMEM229B, RAB1A, ESS2, POLR2F, SMG1P2, STKLD1, ITGA9, LRRC28, SRM, ZNF576,
RNF130, TRIM68, GSS, MCOLN1, TMEM38B, KIAA2013, BSX, SLC15A4, HJURP, HPS3, SLX1A-SULT1A3, COX5B, LAMTOR5, AEN, PPP1R3D, ABHD6, TGFBRAP1, ATP6V1G1, JOSD2, RPEL1, SNRNP25, LOC339666, RYK, LIMK2, CSTF1,
FKBP15, EPG5, KXD1, IQGAP1, ACVR1C, DET1, MGAT5, FAM174C, CIT, KAT2B, TOM1, OPA1, SAE1, ZCCHC9, RSRC1, SLC38A6, PRKD3, PPP4R1L, ZMYND10, LOC644762, SLC35A5, UBA52, NUCB1, MRPL35, TTC38,
TMEM222, LOC100507554, PRR34-AS1, FN3K, POLDIP3, DDRGK1, MAP4K3, VPS53, RYBP, SCLY, LYST, HSPA2, SLC5A6, HSP90B3P, PNPLA3, NRP2, MIF-AS1, EFCAB7, MOK, STAM, ASRGL1, XKR9, EMC1, C2orf42, SLC19A2,
MIF, NCK2, TRMT2A, AAMP, WWTR1, DEPDC5, STAU1, SNU13, ZNF771, NIPA2, LOC100130357, CHADL, FKBP1A, GPATCH11, PARP9, FAM161A, VGF, TRPV4, SHTN1, STRADB, TTC1, LILRB3, CHCHD6, DUSP4, DHX36,
SF3A1, FAM78A, PLOD3, MIR4761, UBE2MP1, URM1, MED18, ZNF503, DTX3L, ACAP2, CDKN2D, LARGE1, GSTM2, DTWD2, KIF3A, RASSF8, PSMA1, ZC3H13, GEMIN6, MOSMO, RBM45, CKMT2-AS1, TGFBR1, ARSB, GMPPA,
IFT81, HYKK, ADHFE1, PIP4P2, WDR47, ATP6V1H, HSPA6, WASH7P, FMO4, ICAM1, PRKAR1A, HSD17B1, TSNAX, PPP1R2B, HDAC4, AVPI1, MIR4263, SMARCAL1, NKAPP1, G3BP2, STAB2, POLB, SPRED2, EARS2, MPDU1,
NR4A1, COPRS, CHAMP1, AFG1L, SNUPN, RNF14, CHCHD10, ECM1, PEX26, TMCC2, XXYLT1, SYNGR1, SYCP3, LYRM2, PHTF1, C2CD2, TRMU, FCMR, BABAM1, TFB1M, TLNRD1, AP2S1, DYNLL1, DAB2, ATOSB,
GPR157, SETD9, NEDD4L, CSPG4, DGCR6, SNX2, ACO2, CKMT2, UNC45A, ZNF654, PLEKHA3, NDUFA13, TRIM2, PIGX, DDX1, MIR4685, VPS16, NAGPA-AS1, TTL, AGA, NAB2, KIN, RAI1, ZNF703, ECHDC1,
DUSP10, APOO, UBXN2A, ATP6V1E2, KATNBL1P6, TIMM10B, LRRC46, FLACC1, MIR4750, TBC1D14, SEPTIN4, NDUFB3, HMGXB3, NUP43, NHSL1-AS1, IFI35, LONRF1, GET3, RAP2B, UBXN8, YWHAH-AS1, TNFSF12, VMA12, ARHGEF11, TSLIG1,
TXN2, MALINC1, MTX2, ADGRG1, FKBP1B, PES1, PRR7-AS1, AGTRAP, FPGT, MAP6D1, IL17D, RFLNB, SLC25A16, FNIP2, LRCH3, MYO1D, NDUFB4, PDXDC1, PSMB4, TPP1, CCDC30, OAT, GPX1, MXI1, SLC60A2,
VPS26C, TNRC6B, APOL2, MCAT, LOC100132272, TCFL5, MISO1, RCHY1, CTSL, ACSBG1, TCEAL8, LOC407835, RAD9B, MRNIP, DGCR6L, LINC01134, PGM1, DNAJB1, TNFSF13B, SAAL1, DCTN4, CRTAP, IGSF3, PDCL3, SLC25A33,
GLB1L, PSAP, SNRK, NFATC2, C9orf43, FKBP7, YJU2, FNTB, ST6GALNAC2, ITGB8, XYLB, MVB12A, CREBL2, RBFA, PEX11A, PIGF, RMDN2, SLC51A, C22orf15, CD83, FAM86JP, CHKB-DT, KLHL7, UBE2F-SCLY, FXR1,
ATP6V0C, ATP13A2, FAM217B, SLC25A11, CHPT1, ARPC1B, PDE6D, CORO1C, RANBP10, STXBP3, RAD23A, SORBS1, MANBAL, NAPA, FBXO32, NAPA-AS1, WIPF1, UBIAD1, SLC9A8, TRMT6, ZNF658, SNRPD2, ZZZ3, ITGB5, ERGIC3,
LUZP1, BOLA3, RBBP9, DCPS, MDS2, NPL, LOC100129931, MCTP1, ITPK1, TRMO, VMAC, CREBRF, HYCC1, STPG1, SPAG16, SHFL, TRIM23, SPHK2, CSE1L, TMEM138, FAAP24, UBL3, MED9, PER3, NR2C2AP,
OTUD7B, POLR3K, ORAI1, MORF4L2-AS1, GCAT, TMEM147, SNRPD3, MOCS2, APOE, CCDC134, SMIM7, SPNS1, ARL8B, CHST6, NPHP4, ZNF148, CDCP2, ZNF688, SGTB, UBB, ETV3, RRAGC, BTBD19, PDXP, FBXL9P,
FBXO42, THAP3, COLGALT1, ENO1, CENPM, CYB561A3, BTBD10, CRTC1, CTSD, LOC100506282, ARMC8, ZNF704, ZMYND12, MTLN, STOM, ETFB, USE1, MYEF2, PSMG1, EXOSC5, B4GALT6, CFAP20DC, NOMO3, NFE2L2, AP1M1,
LRPAP1, TUBG1, LHFPL2, SPRY1, SYNJ1, ZSCAN22, ETV2, NOL9, PIK3R1, MRPL20, NUDC

Low expression (510):
LOC100128653, KLRA1P, GP1BA, CELF1, ERV3-1, TUG1, CREBZF, C15orf62, CPSF7, POU5F1, DIS3, BNIPL, MARK2, MTA2, SNORA18, MIR570, SNORD31, RASGRP1, PNP, LOC100507283, NAALAD2, SLC38A2, SNORD58A, PPP1R12A, HMGA1P8,
ITGB7, SF3B2, SNORD28, DQX1, CAMK2G, MLXIPL, RCE1, RBM4, CYP2D6, ASAH2B, CLCF1, DNAJC3-DT, MIR25, FGFBP3, ZNF48, APLP2, CSTF3, CCDC88B, JMJD1C-AS1, VWA7, TAS2R68P, DLG5-AS1, GPR135, ATXN7L3B, GSE1,
CBX5, TMEM248, SLC5A3, KDM2A, TMEM216, SNORA66, LOC93622, MIR4453HG, GALNT7, TYW1, EIF1AD, RAD9A, ZNF888, SCAF11, DDX41, TOP1, KLHDC4, POR, JPH3, LOC100652972, APTR, ADCY7, TET3, ATXN7L3, MTA1,
BAZ1B, SNORA50C, PCNX3, KANSL1-AS1, SLC48A1, FNBP4, TRERF1, LOC100128288, CATSPERQ, RNF169, EBPL, MIR93, CATSPER3, SNORA1, RPL23AP64, POLD3, SNORD22, TRIM16L, LMBR1, PLXNA3, MFSD2A, RAPGEF3, TAS1R3, VKORC1L1, RSF1,
NUP160, C11ORF48, SNORD94, MARS1, TIMM23B, PRPF39, FAM184B, ADAM8, PSD, LYG1, TRIM8, MIR324, NOL4L, CTBP1-DT, MIR1304, GRK2, HDAC7, PBX2, CENATAC, ZNF117, OSBP, ZNF22-AS1, COA4, MIR1914, SNORD77,
CDK3, SNORA32, LOC100129216, CCDC17, IGHMBP2, PIK3IP1, SNHG1, ASNS, SSRP1, MIR1254-1, ADPRHL1, MSLN, IL18BP, LEMD3, CILP2, RTN3, LOC100129215, FLRT1, LINC00174, KLHL26, NAA40, LOC100287290, POLR2G, TUT1, RNF41,
TSPAN12, UCP3, RBM4B, SNORA40, UBXN1, YWHAG, DUOX1, ZBTB44, RPS6KB1, NLGN3, UBE2N, MLH3, DBNL, ARRDC3, MYRF, DENND1A, BMS1P4, FJX1, NAT10, DRD4, ZEB1-AS1, ZDHHC5, RANBP6, MGC15705, ZNF692,
H2BC21, CCDC81, NCOA3, MRFAP1, ZDHHC17, PROB1, EIF4H, SETD5, CUL5, FAM76B, ARHGAP45, RNF26, LBR, ZNF384, VPS51, NYAP1, SNORD30, HNRNPUL2, DICER1-AS1, RELA, C20orf144, SDHAP2, OCIAD2, SLC22A20P, C4B,
ARHGAP27P1, TGM1, C4B_2, UQCC3, SNORA8, SNORA53, ZBED6, ZNF408, MIB1, SGPP2, SNHG10, CS, FAU, MRPL11, PCID2, NSD2, NEK3, SNX32, EMSY, KIAA0232, RPS6KB2, DCUN1D2, HMGN1, BCO2, PPP1R14B,
LOC644794, SIDT2, CRCP, KMT2A, DPF2, ZNF321P, NXF1, FLNB, NT5C2, SNORA84, OCLN, CFB, H2AX, DMC1, MIR4453, MED13L, ARL6IP6, RHBDL1, PHKB, SESN2, CEP290, SNORD25, CNOT12, GLTPD2, MYO15B,
C4A, TMEM45B, CRISPLD2, TAGLN, LOC100128908, EEF1G, SNORD6, MAP3K14-AS1, KIFC2, CKAP5, OTULIN, RAB6A, MRPS6, BAZ2A, CDR2L, SLC6A9, SH3BP5L, TRIM69, CEL, MIR4690, ARFGAP2, MDH2, FOXH1, BIRC3, STRBP,
MYO15A, ANKRD10-IT1, MAPKAPK5-AS1, LHX4, TM9SF3, RNF121, NFKBIA, SIRT7, NUMA1, GFOD2, MRPL42, OPLAH, POLR1HASP, BBS10, TNFRSF25, KTN1, CCZ1B, CWC15, ZNF468, STPG4, SNORA72, ITGB1BP2, DYNC2I1, EIF4EBP2, YY1,
INE1, MIR548AA1, SRD5A1, ADK, RSPRY1, MEN1, CDK10, TENT4A, ARGLU1, GTF2I, AARS1, PPP1CA, TM7SF2, FBXW7, TMEM198B, SETD3, OVGP1, TAFAZZIN, MIR4321, SLC2A8, HNRNPA1, N4BP2L1, LOC100505942, MALAT1, MIR3651,
CLNS1A, SNORD62B, BEND3P3, ZSWIM1, ZNF75D, ABCC6, AQP1, SLC25A25-AS1, MED20, NFATC3, SRF, NDUFV1, SAMD12, KANSL2, AACS, NFRKB, PRPF40A, SAMHD1, LTB4R, SYVN1, SNORA26, HMGCS1, TAF1D, ZNF22, DGKZ,
HECTD4, CTDSP2, ZNF28, MAP3K4, SNORA62, CXCR5, MRFAP1L1, BTBD7, CNOT2, TET2, RNF32, DCAF5, TKFC, SF1, CALML4, SETD2, ANKRD10, BTAF1, SLC9A3-OT1, SPOP, RBM33, PRDX5, KCNQ4, ZNF701, NIPBL,
MIR590, TBL2, UBQLN4, PNN, ZNF629, SLC10A5, FBXO36, INTS5, NOXRED1, LHX4-AS1, ANP32A-IT1, ESAM, MIR7-1, DEF6, HNRNPUL2-BSCL2, MIR3153, SPIN4, SMG1P5, SLC39A9, MSL1, LOC100507002, MGAT2, SPG7, ZNF578, CAGE1,
SLC26A10P, ZNF467, ARCN1, SUSD1, TSPYL4, DRC2, RBP5, SLC38A1, MUC20, GCHFR, CNOT1, LOC100506127, ZSCAN29, MON2, CCR10, RAVER1, BCL7B, PODXL, HIKESHI, MYADML2, ZNF107, RLIG1, EDC4, SMARCC2, ANKRD13D,
RNF10, NCOR2, HSDL2-AS1, LUC7L3, BAZ1A, MUS81, LOC100130157, SPINDOC, ELF2, LEAP2, PAX6, FLJ38717, LOC100093631, ZMYM2, AMT, AQP3, WSB1, NUB1, ZNF816-ZNF321P, THAP12, ZAN, PPP1R16A, EFEMP2, PPIA, CHEK1,
MIR3198-2, NFYB, RFFL, KIAA1549, ATRX, CAMSAP1, SLC6A6, SEL1L3, BACE1-AS, FBRSL1, ZNF202, CDCA5, SAMD14, TDG, PCSK7, OTULINL, TMEM238, CRACR2B, MIR4800, H3-5, CAPN1, METAP1, LOC100652768, SNORD59A, DGAT2,
MTHFSD, MUC3A, SCAMP4, PAXIP1, WNT3, DCST2, CEACAM19, GATA3, MED13, LOC732360, SIK1, MICAL2, CNKSR1, PDE7A, SCMH1, DDX23, APOBEC2, BUD13, DDX21, HECTD1, ZNF678, LINC00663, FCHSD2, RABGEF1, SCARNA15,
SULT1A1, CCDC57, LOC100506276, ELF4, MARCHF6, GNB3, MBTD1, MTHFD2L, ATG13, MLLT6
